Organism: Mus musculus
Source: miEAA, miRWalk GO mature

microRNAs (1):
mmu-miR-181a-5p

microRNA set: GO0046085 adenosine metabolic process
